# Type I Pneumocyte Lung Mouse

Organism: Mus musculus
Source: Enrichr library CellMarker 2024
Set type: marker genes of a cell type
Resource: http://bio-bigdata.hrbmu.edu.cn/CellMarker/

Genes (26):
Agrn Ahnak Akap5 Aqp5 Cav1 Cavin1 Cavin2 Clic5 Col4a3 Dpysl2 Emp2 Hopx Lgals3 Limch1 Lmo7 Msn Pdpn Pmp22 Rtkn2 S100a14 S100a6 Samhd1 Sema3a Timp3 Tinagl1
Vegfa
